Compound: sulfinpyrazone
Species: Homo sapiens
Database: DSigDB
Evidence: ChEMBL activity

Targets (5):
- ALDH1A1 (aldehyde dehydrogenase 1 family member A1): Potency 794.3 nM
- CYP3A4 (cytochrome P450 family 3 subfamily A member 4): Potency 12589.3 nM
- EHMT2 (euchromatic histone lysine methyltransferase 2): Potency 7079.5 nM
- HPGD (15-hydroxyprostaglandin dehydrogenase): Potency 12589.3 nM; Potency 22387.2 nM; Potency 10000.0 nM
- KDM4E (lysine demethylase 4E): Potency 17782.8 nM
